# elongated vegetative cell with elongated oscillating nucleus

Organism: Schizosaccharomyces pombe
Source: PomBase single-locus phenotype annotations

A cell phenotype observed in the vegetative growth phase of the life cycle in which a cell is elongated, and the nucleus is longer than normal and undergoes oscillatory movement.

Genes whose perturbation gives this phenotype (2):
- alp4 (gamma tubulin complex GCP2 subunit Alp4): alp4-1891 (unknown, Not assayed or wild type, microscopy) PMID:16611237; alp4+ (wild_type, Overexpression, microscopy) PMID:16611237; NES-alp4-C(566-784) (fusion_or_chimera, Overexpression, microscopy) PMID:16611237; 2 more
- alp6 (gamma tubulin complex GCP3 subunit Alp6): alp6-N(1-581) (partial_amino_acid_deletion, Overexpression, microscopy) PMID:16611237; alp6+ (wild_type, Overexpression, microscopy) PMID:16611237

Identifier: FYPO:0004950
Synonyms: elongated cell with elongated oscillating nucleus during vegetative growth
Parent terms: is a elongated nucleus during vegetative growth; is a elongated vegetative cell with oscillating nucleus
